linker cell migration variant WBPhenotype:0001511
Caenorhabditis elegans, WormEnrichr library Phenotypes WormBase 2018

Set type: genes associated with a phenotype

Genes (74):
- arx-7 (Actin-related protein 2/3 complex subunit 5)
- cccp-1 (CARD domain-containing protein)
- cog-1 (Homeobox domain-containing protein)
- crh-2 (CREB homolog crh-2)
- daf-12 (Nuclear hormone receptor HR3;Nuclear hormone receptor family member daf-12)
- DH11.5 (C2 domain-containing protein)
- egl-5 (Homeobox protein egl-5)
- exc-6 (Excretory canal abnormal protein 6)
- F36H12.18 (pseudo)
- F57C12.6 (Cerebellar degeneration-related protein 2-like)
- F58A6.9 (MSP domain-containing protein)
- gei-13 (Gex-3-interacting protein 13)
- glb-32 (Globin domain-containing protein)
- him-1 (Structural maintenance of chromosomes protein 1)
- hlh-19 (BHLH domain-containing protein)
- hlh-2 (Helix-loop-helix protein hlh-2)
- hlh-8 (Twist-related protein)
- hsp-12.3 (SHSP domain-containing protein)
- lim-9 (LIM domain protein;LIM zinc-binding domain-containing protein;Protein espinas)
- lin-29 (C2H2-type domain-containing protein;Zinc finger transcription factor lin-29)
- lnkn-1 (Protein linkin)
- maea-1 (E3 ubiquitin-protein transferase MAEA)
- mix-1 (Mitotic chromosome and X-chromosome-associated protein mix-1)
- msp-113 (Major sperm protein 19/31/40/45/50/51/53/59/61/65/81/113/142)
- msp-19 (Major sperm protein 19/31/40/45/50/51/53/59/61/65/81/113/142)
- msp-3 (Major sperm protein 3)
- msp-33 (Major sperm protein 33)
- msp-40 (Major sperm protein 19/31/40/45/50/51/53/59/61/65/81/113/142)
- msp-45 (Major sperm protein 19/31/40/45/50/51/53/59/61/65/81/113/142)
- msp-49 (Major sperm protein 49)
- msp-51 (Major sperm protein 19/31/40/45/50/51/53/59/61/65/81/113/142)
- msp-52 (pseudo)
- msp-53 (Major sperm protein 19/31/40/45/50/51/53/59/61/65/81/113/142)
- msp-55 (Major sperm protein 55/57)
- msp-57 (Major sperm protein 55/57)
- msp-59 (Major sperm protein 19/31/40/45/50/51/53/59/61/65/81/113/142)
- nhr-67 (Nuclear hormone receptor family member nhr-67)
- nhr-97 (Nuclear hormone receptor family member nhr-97)
- nob-1 (Homeobox protein nob-1)
- pha-1 (F-box domain-containing protein;FTH domain-containing protein)
- pop-1 (Protein pop-1)
- pud-3 (Up-regulated in Daf-2 domain-containing protein)
- pud-4 (Up-regulated in Daf-2 domain-containing protein)
- rhgf-3 (DH domain-containing protein)
- ruvb-1 (RuvB-like 1)
- ruvb-2 (RuvB-like 2)
- scc-2 (Nipped-B-like protein scc-2)
- smc-3 (Structural maintenance of chromosomes protein 3)
- smc-4 (Structural maintenance of chromosomes protein 4)
- sphk-1 (Sphingosine kinase 1)
- srb-13 (Serpentine receptor class beta-13)
- srsx-18 (G-protein coupled receptors family 1 profile domain-containing protein)
- syd-9 (Zinc finger protein syd-9)
- T20F7.1 (C2H2-type domain-containing protein)
- tba-2 (Tubulin alpha-2 chain)
- tbb-2 (Tubulin beta-2 chain)
- ten-1 (EGF-like domain-containing protein;Teneurin-1;Tox-GHH domain-containing protein)
- toca-1 (Transducer of Cdc42-dependent actin assembly protein 1 homolog)
- tpra-1 (Transmembrane protein adipocyte-associated 1 homolog)
- ttbk-2.1 (non-specific serine/threonine protein kinase)
- ttbk-2.2 (non-specific serine/threonine protein kinase)
- twk-13 (Potassium channel domain-containing protein)
- twk-18 (TWiK family of potassium channels protein 18)
- unc-94 (Tropomodulin)
- vab-9 (Transmembrane protein 47)
- wrb-1 (Guided entry of tail-anchored proteins factor 1)
- Y48G8AL.15 (nucleoside-diphosphate kinase)
- Y4C6A.68 (pseudo)
- Y59E9AR.1 (Major sperm protein)
- Y59E9AR.7 (Major sperm protein)
- Y65B4BL.6 ((Na+)-NQR maturation NqrM)
- zfh-2 (Zinc Finger and Homeobox;Zinc finger homeobox protein 4;Zinc finger protein)
- zfp-1 (Zinc finger protein zfp-1)
- zyg-8 (Serine/threonine-protein kinase zyg-8)
